Stimulator of interferon genes protein (TMEM173)
Therapeutic Target Database, clinical trial target

Gene: TMEM173
Synonyms: Mediator of IRF3 activation; Endoplasmic reticulum interferon stimulator; ERIS
Class: TMEM173 family
Function: Facilitator of innate immune signaling that acts as a sensor of cytosolic DNA from bacteria and viruses and promotes the production of type I interferon (IFN-alpha and IFN-beta). Innate immune response is triggered in response to non-CpG double-stranded DNA from viruses and bacteria delivered to the cytoplasm. Acts by recognizing and binding cyclic di-GMP (c-di-GMP), a second messenger produced by bacteria, and cyclic GMP-AMP (cGAMP), a messenger produced in response to DNA virus in the cytosol: upon binding of c-di-GMP or cGAMP, autoinhibition is alleviated and TMEM173/STING is able to activate both NF-kappa-B and IRF3 transcription pathways to induce expression of type I interferon and exert a potent anti-viral state. May be involved in translocon function, the translocon possibly being able to influence the induction of type I interferons. May be involved in transduction of apoptotic signals via its association with the major histocompatibility complex class II (MHC-II). Mediates death signaling via activation of the extracellular signal-regulated kinase (ERK) pathway. Essential for the induction of IFN-beta in response to human herpes simplex virus 1 (HHV-1) infection. Exhibits 2',3' phosphodiester linkage-specific ligand recognition. Can bind both 2'-3' linked cGAMP and 3'-3' linked cGAMP but is preferentially activated by 2'-3' linked cGAMP (PubMed:26300263).

Drugs by highest clinical status
Phase 2: ADU-S100 (activator); ADU- S100; MK-1454
Phase 1/2: IMSA101
Phase 1: BMS-986301; MK-2118; XMT-2056; TAK-500; SB 11285; E7766; GSK3745417; A296; TAK-676; SNX281; SYNB1891
Investigative: C-178; C-176
